Organism: Xenopus laevis
Source: Gene Ontology annotations
Aspect: molecular function
Evidence codes: IEA electronic annotation; TAS traceable author statement

Genes annotated directly (1):
- insr.L (insulin receptor L homeolog): enables, TAS PMID:6849137; IEA

Genes annotated directly: enables, IEA (70):
axl.L axl.S ddr1.L ddr1.S ddr2.L ddr2.S ddr2l.S egfr.L egfr.S epha10.L epha2.L epha2.S epha3.L epha3.S epha4.L epha4.S epha7.L epha7.S ephb1.L ephb1.S ephb3.L ephb3.S ephb4.L ephb4.S erbb2.L
erbb2.S erbb3.L erbb3.S erbb4.L erbb4.S fgfr1.L fgfr2.L fgfr2.S fgfr3.L fgfr3.S fgfr4.L fgfr4.S flt4.L flt4.S igf1r.L igf1r.S insr.S insrr.L insrr.S kdr.L kdr.S kdrl.L kit.L kit.S LOC108705066
mertk.L met.L mst1r.L mst1r.S musk.S ntrk1.L ntrk2.L ntrk2.S ntrk3.L pdgfra.L pdgfra.S pdgfrb.S ret.S ror2.L ryk.L ryk.S tek.L tek.S tie1.L tyro3.L

Further genes annotated to more specific terms (5):
- flt1.S
- nrp2.S (neuropilin 2 S homeolog)
- nrp1.L (neuropilin 1 L homeolog)
- nrp2.L (neuropilin 2 L homeolog)
- flt1.L

GO term: transmembrane receptor protein tyrosine kinase activity
Combining with a signal and transmitting the signal from one side of the membrane to the other to initiate a change in cell activity by catalysis of the reaction: ATP + a protein-L-tyrosine = ADP + a protein-L-tyrosine phosphate.
Identifier: GO:0004714
Parent terms: is a protein tyrosine kinase activity; is a transmembrane receptor protein kinase activity
Child terms with annotated genes: ephrin receptor activity (16); fibroblast growth factor receptor activity (7); insulin receptor activity (1); insulin-like growth factor receptor activity (1); platelet-derived growth factor receptor activity (2); vascular endothelial growth factor receptor activity (7); protein tyrosine kinase collagen receptor activity (3)
